# acetaldehyde catabolic process

Organism: Aspergillus nidulans FGSC A4
Source: Gene Ontology annotations
Aspect: biological process
Evidence codes: IEP expression pattern; IMP mutant phenotype

The chemical reactions and pathways resulting in the breakdown of acetaldehyde, a colorless, flammable liquid intermediate in the metabolism of alcohol.

Genes annotated directly (3):
- alcA: acts upstream of or within, IEP PMID:11988072
- alcR: acts upstream of or within, IEP PMID:11988072
- aldA: acts upstream of or within, IEP PMID:11102439; IEP PMID:11988072; IMP PMID:11102439

Identifier: GO:0046187
Synonyms: acetaldehyde breakdown; acetaldehyde catabolism; acetaldehyde degradation
Parent terms: is a acetaldehyde metabolic process; is a aldehyde catabolic process
